activin receptor signaling pathway
Canis lupus familiaris, Gene Ontology annotations

The series of molecular signals initiated by an extracellular ligand binding to an activin receptor on the surface of a target cell, and ending with the regulation of a downstream cellular process, e.g. transcription.

Identifier: GO:0032924
Synonyms: activin receptor signalling pathway
Parent terms: is a transforming growth factor beta receptor superfamily signaling pathway
Child terms with annotated genes: nodal signaling pathway (7)
Aspect: biological process
Evidence codes: IBA biological aspect of ancestor; IEA electronic annotation

Genes annotated directly (4):
- ACVR1B (activin A receptor type 1B): involved in, IBA; IEA
- ACVR2B (activin A receptor type 2B): involved in, IBA; IEA
- SMAD2 (SMAD family member 2): involved in, IBA; IEA
- TGFBR2 (transforming growth factor beta receptor 2): involved in, IBA

Genes annotated directly: involved in, IEA (10):
ACVR1, ACVR2A, BMP10, BMPR2, GDF11, GDF2, GDF7, INHBA, INHBB, SMAD3

Further genes annotated to more specific terms (6):
- NODAL (nodal growth differentiation factor)
- CITED2 (Cbp/p300 interacting transactivator with Glu/Asp rich carboxy-terminal domain 2)
- CRIPTO (cripto, EGF-CFC family member)
- LOC609557
- NOG (noggin)
- LOC111092907 (teratocarcinoma-derived growth factor 1-like)
